Gene list: hsa-miR-4692
Species: Homo sapiens
Database: Harmonizome dataset TargetScan Predicted Conserved microRNA Targets
Link: http://www.targetscan.org/cgi-bin/targetscan/vert_70/targetscan.cgi?mirg=hsa-miR-4692
Set type: microRNA
Association: target gene-microRNA associations predicted using conserved miRNA seed sequences
Measurement: association by computational motif search

Genes (635):
ACO2, PCDH1, ZNF207, ZC3H6, MATCAP2, CREB1, SLC25A32, LRRFIP1, MAP4, TBC1D10A, PPP1R11, PRM1, ERGIC1, TIPE2, CACNA1B, CASKIN2, JOSD1, FBLN7, GJB1, H2BC5, MARCHF6, ITPR2, ATP2B3, SAMD9L, BAALC,
HSPA12B, ACRV1, RANBP3, AZGP1, EGR1, GARS1, FLT1, NES, PRR14L, ATXN7L3B, DLL1, TRIM26, ZCCHC17, TENM1, PTMS, CHPF, ZNF526, RIOX2, KCMF1, TOMM34, DOC2A, IQSEC1, TACSTD2, SSR2, TRIM33,
MEDAG, EGFLAM, SCAMP5, UTRN, SLC8A2, ASB6, CDK16, DENND10, ARHGEF19, TCF7, ATP1B2, S100A16, GABRB3, MGAT4A, PTP4A2, MAP1A, N4BP1, PLCB2, WHR1, KCNIP2, PPP1R1B, CABLES1, MBNL1, SLC12A5, PHF8,
DESI1, ATP1A1, DBF4B, NMNAT3, WWP2, CACNA1A, PMEPA1, CSRP1, TRIP12, VAMP2, TRAF3, TRPC4AP, MYCN, AR, SYT1, AMER1, ERLIN1, PAXBP1, SPTSSA, HMGN2, FXYD7, SEMA6C, SH3GLB2, SOX4, SPCS2,
FBXO45, AFF2, TFDP1, DGAT1, GNG2, MFAP2, YIPF2, ARMH3, CASTOR1, PSD, PLEKHA7, TIMP3, ESRP2, PRKACA, ASXL1, ATP1B3, CRKL, TESK1, RDH5, WNT2B, RHO, YPEL2, SOAT2, SYNRG, GUCY2F,
POU4F1, SPARC, HIGD1A, ELP1, ST3GAL6, PEAK1, ARHGEF12, ZMAT3, UNC5A, TRIB2, EVI5L, TLK1, FAM168B, ARHGEF10L, SLC43A2, DSEL, PDS5A, PRSS8, PCDH7, NONO, POGZ, SENP3, IQCC, NRG1, IRF6,
HLF, AKT2, HCRTR1, ZMYM3, STMN2, LRRFIP2, SHISA7, SKI, KMT2D, TPBG, GRK2, ACAP3, ELOB, ZMAT2, TMEM132B, RIMS1, PALM3, TMEM239, SYNGR1, PURB, FLOT2, SUSD6, RAB6A, ABLIM3, ACVRL1,
DIP2B, RANBP17, NABP2, STRBP, TACC1, TM2D3, RGS4, NXPH4, GPR26, ACTR1A, MAGI1, PDLIM2, PIM2, PTPRU, SUV39H1, GALNT10, CSNK1A1, TSPAN18, TRHDE, UBE2F, QKI, GLG1, RET, ALAD, RAB1A,
PIM1, TRIM55, ENO4, VPS13D, EIF4G3, ERGIC2, NFX1, MINDY2, RAB11B, SPTBN2, PRCD, DNAJA2, SLAMF8, THRA, TMEM97, U2SURP, HSBP1, NDC1, MAPRE3, MRPL52, MIDN, CSDE1, MOB3C, OTUD6B, CS,
GPHA2, ACTR1B, HADHA, RNASE11, SLC25A47, EYA3, EEF1G, GOT1, STAMBP, KLHL29, AGTRAP, MTPN, ATG4A, HNF1A, MOSPD1, TXNRD1, CSNK1G3, BCL9L, KIAA0753, APH1A, ALDH1L2, TRERF1, REN, NIPAL2, CSF1,
NICN1, TCEA2, PHACTR4, RXRA, SHISA6, IRS2, PLEKHF2, FOXO1, FBXL20, CTTNBP2NL, SURF4, MAP3K20, PRKAR2A, CD8B, MIDEAS, NRGN, CORO2A, INHBB, SMARCD1, BAK1, CTDSPL2, KIAA0513, AQP1, XYLT2, UBE2D3,
RETREG2, NLGN2, SYNDIG1L, HNRNPUL2, HID1, CMKLR1, SIX3, MAP2, VTI1A, AFAP1L1, SH3BGRL2, PNKD, GAREM1, STARD3NL, RNF26, MYPOP, MARCKSL1, KANK1, NACC2, AVEN, OTUD7A, LANCL2, HOXD1, FAM124A, ZNF652,
ESR1, NFIX, RAB11FIP2, GARRE1, FOXL2NB, CHMP3, RNF103-CHMP3, MCAM, COTL1, GPA33, DCAF8, RNFT2, NEURL1B, POLR3D, ARF5, ARHGDIA, SLC30A3, DDX41, SAMD5, KNCN, TCF12, MGAT1, CDK13, KIF16B, SEMA3A,
SRPRB, SCN2B, AREL1, BCL2L15, LYRM4, WASF3, CTNNB1, PODNL1, SIPA1L2, PODXL, CELF6, MSI1, HMG20A, SDHC, ACTN4, OSBPL11, POLR2J, ERN1, SRSF2, CEP164, GRIK3, COPS7A, CAMK2B, CLTC, NAA20,
FNDC5, ZNF608, BTBD7, GLYR1, HDAC4, MYSM1, HDAC9, LYRM2, ZEB1, SCN4B, GTPBP1, GPR173, TEAD1, TEAD3, ANTXR1, SENP8, KPNA4, PCNX4, QTMAN, HIF1AN, SCN1B, JUP, CHP1, FNBP1L, UBE2L3,
PIP5K1A, VPS37D, EXOC7, TUB, KIF21B, RAI14, PHF2, TNFAIP8L2-SCNM1, NFATC4, MAPKAPK3, CSNK2A1, SCNM1, NKIRAS2, VCPKMT, VWA5B2, LRP1, GMPPA, CITED4, SLC6A8, TCL1A, BRSK1, RNF8, WDR83OS, SPHK2, MAPK3,
AKAP13, DHDDS, LPCAT3, ADAM11, IKZF4, ZEB2, ATXN7L1, EFS, STAT2, TNFSF14, STIM1, SH3BGRL3, TBC1D25, MED1, SMG6, PDGFB, CD81, KIFC3, RMND5A, GSG1L, KLF16, ATXN7, TMEM236, ZNRF1, MAPK10,
VAMP1, CFL1, CNOT6, SPRY4, PTPN7, SNX30, ABCC5, BCAP31, PXMP4, POU2F1, MYO1C, CC2D1B, BBLN, MAP1LC3A, KIF3C, TBC1D4, POFUT1, ZER1, PRPF40B, ADORA1, CLDN2, RAB11A, MAPK1IP1L, ZC3H12C, JARID2,
LDLR, EIF5A2, MAPK1, PHF19, ABHD14B, NPTXR, SLITRK4, MOB3B, UBALD1, SKP1, XPO4, GNAI2, CHRM1, BIN1, NAGPA, RAB15, NECAP1, RIMS4, RTP1, TNFRSF1A, MCC, BCL7A, JPH4, CCSER2, VCL,
FKBP4, GOSR1, AP1S1, RAB24, TXNDC5, CAMTA2, ARK2C, XYLT1, MOBP, NMNAT2, EEIG1, TOMM20, PITPNM3, FAM167A, OTUB1, PCDHA11, PCDHA8, PCDHA9, PCDHA13, PCDHA12, SH3PXD2B, PCDHAC2, PCDHA10, PCDHAC1, PCDHA4,
PCDHA7, PCDHA6, NPLOC4, ATXN7L3, PHLPP2, ST8SIA3, PCDHA5, PCDHA2, PCDHA3, PCDHA1, MED22, RANBP10, LMNA, POGK, MXD4, ASPNAT, CDK6, TSHZ2, SPRY3, EFHD2, GPR55, CALM3, BACE1, FRMPD4, RTL6,
EIF4E3, LHPP, RAB11FIP4, DMBX1, CABP1, STRN, ZFYVE27, RAB1B, DLG2, BCL11A, FBXO41, BEAN1, ST6GAL1, ETV6, GRIN1, EIF4G1, GFRA1, CACNA2D2, PIK3R1, TRPS1, VAPA, FPGS, PDP1, CELF2, EMX1,
SLC22A23, MCL1, SLC39A10, UBTF, PEG10, LEPROT, HEYL, TMEM164, RAP1GAP2, LUZP1, NTN1, UGGT1, TMEM132E, AKAP6, SEMA3F, WDR5B, SRGAP3, INSR, KDM2A, OTUD3, KIAA1755, KCNN3, OPCML, ALPK3, DIPK2B,
ZDHHC21, NFYA, VSIR, ADGRL1, JDP2, PHF21A, NPTX1, SAP30L, BMF, CPM, TRIM44, HAP1, DTX3L, STX3, KIF3B, LASP1, NXPH3, AGFG2, GPR180, KLHL18, WASF2, NUCKS1, HS6ST3, GRAMD2A, CREB5,
ELFN2, INO80D, GIGYF2, PAX2, TNRC6C, BNC2, PRKCA, SH3TC2, RIMS3, NFIB, PLXNA2, ATP2B4, TNRC6B, FBXL18, NUFIP2, RASL10B, CCDC93, ILRUN, MAFA, ARK2N, ADCY1, MDGA1, DAGLA, NECTIN1, TMEM184A,
GM2A, NDOR1, STX1B, VPS53, ZNF106, BSN, MAP3K13, NEMP1, CYB561D1, N4BP3
